Compound: PD233246
Species: Homo sapiens
Database: Probes & Drugs

Targets (6):
- MAPT (microtubule associated protein tau): biochemical pActivity 4.8
- NPC1 (NPC intracellular cholesterol transporter 1): biochemical pActivity 5.35
- RAB9A (RAB9A, member RAS oncogene family): biochemical pActivity 5.65
- RECQL (RecQ like helicase): biochemical pActivity 5.4
- RORC (RAR related orphan receptor C): biochemical pActivity 5.22
- SMN1 (survival of motor neuron 1, telomeric): biochemical pActivity 4.9
